Organism: Homo sapiens
Source: ChEA3 tissue library, cervix
Content: genes co-expressed with the factor in samples of this tissue

Co-expressed genes (300):
NDUFA6, PNPLA8, SS18L2, LPXN, ATP5MG, COX17, RPL36AL, KGD4, MRPL33, AC006386.1, AC012005.1, ATP5PF, AC090498.1, AC069542.1, EIF1B, RPL34, SAP18, DNAJC15, MS4A4A, SELENOK, CDC26, RPL24, COMMD6, CD300E, RAB8B,
SF3B6, BMPR1B, ARSK, COMMD10, RNASE6, GTF2H5, HLA-DMA, UQCRB, AC016739.2, RNF181, CLEC4D, CHURC1-FNTB, AL513523.1, AL513523.2, SEC61G, TPMT, CLEC4E, COXFA4, ATP5MK, FCER1G, UBE2W, SDHD, EREG, CTB-63M22.1, POMP,
NEUROD2, GPR84, LY86, RPL36A-HNRNPH2, LILRA3, KMO, ATP5F1E, IL1B, MRPS33, CARD16, DYNLT1, SEC61B, MS4A7, TREM1, PSTPIP2, SEM1, LAMTOR3, LY96, ABRACL, MAFF, COX7A2, TANK, RP11-244J10.1, FCAR, TLE4,
CTSS, SHOC2, DAD1, CD48, ATG3, SNRPB2, RBX1, AC073055.2, CD53, Z97634.3, NDUFA12, GPR183, PSMA6, CLEC5A, RALYL, ATP6V1G1, NPC2, LPAR4, APOC1, CAMK2B, NRBF2, RNF13, NCF2, PIK3R5, CASP1,
SINHCAFP3, ARID4B, DBI, LSM3, GIMAP2, RPL34P26, AQP9, FBXO33, HAVCR2, RP11-731J8.1, NEDD4L, SERPINB9, SLC31A2, RPL24P2, CSTA, TAX1BP1, ARFGAP3, BCL2A1, TMEM35B, FPR3, S100A12, RP11-706O15.8, NOP10, SERPINA1, THOC7,
CAPZA2, PIK3AP1, SIGLEC15, FBXO6, ZNF277, PET100, CD58, CD86, DAPP1, RP11-1046B16.1, RPL21P11, SDCCAG8, MS4A6A, IFT25, SDCBP, TYROBP, TFEC, COX6C, PPIL4, ADGRE3, AIF1, CYTIP, FCGR3A, RPL39L, PLAUR,
LIMS1, VNN1, TNFAIP6, NDUFS4, NFKBID, RBM34, COXFA4L3, CLEC12A, ING3, CCNB3P1, ARPC3, NOL7, C9orf72, IFI30, ADAM28, ADAMDEC1, COX16, EVI2A, LCP1, ATP6V0E1, CFP, UQCR10, SUPT4H1, CCL3, C1orf162,
PDCL3, TNFAIP8, CCRL2, LILRA1, NLRP3, MARCO, RP11-139K1.2, AL592183.1, CLDND1, NPL, KCNJ2, ARL13B, LYSET, FCGR2B, BCAS2, LYN, TPRKB, IGSF6, PSME2, TRIP4, RGS2, ARHGDIB, ITGAX, VSIG4, MPHOSPH6,
TLR2, CCNH, NMI, MYL12A, LMBRD1, LAMTOR5, SAMSN1, CLIC2, RPL24P4, VPS29, ATAD3C, RP11-48B14.1, IFNGR1, RUNX3, CYRIA, CYBB, CMTM7, GMFG, FGF23, CNIH4, PLAC8, LRRC69, BCL2L15, SEC62, CASP4,
TNIP3, OSER1, ARHGAP25, RP11-405L18.4, SLC9A4, PLEK, ZNF90, TMEM50B, HCST, MILR1, RASGEF1B, UBE2V2, PPP2R3C, CD163, RPL3P4, CKLF-CMTM1, NDUFB2, LYZ, RGS1, RP11-466F5.3, ATOX1, SNX10, ZPR1, RNF141, OLR1,
RIT1, AHDC1, MOSPD2, PDE4B, CD69, RPL10P3, SH3BGRL, RPL26L1, RP11-112N23.1, RP11-809N15.3, WASHC3, NIPSNAP3A, AC091633.2, FPR1, FBXO36, LACTB, PILRA, IQGAP2, CLEC7A, POLR1F, HPSE, APOBEC3D, CD52, SLIRP, TMEM273,
CWC22, CTC-260F20.3, IL7R, CXCL5, CNOT4, CTD-2287O16.1, RP4-756H11.5, ELOC, ATP5F1A, TMSB4XP4, MGST2, DOCK2, GK, LGALS2, SLAMF7, MTND1P23, ZNF684, S100A8, CKLF, MTHFS, GIMAP1, C3AR1, IAH1, PSMA2, NSMCE1

Transcription factor: GTF2B (general transcription factor IIB)
